# Thrb

Organism: Mus musculus
Source: miEAA, miRTarBase mature

microRNAs (7):
mmu-miR-344b-3p mmu-miR-145a-5p mmu-miR-465b-5p mmu-miR-712-5p mmu-miR-465a-5p mmu-miR-190a-5p mmu-miR-465c-5p
